Disease: Hypophosphatemic Rickets, X-Linked Dominant
Species: Homo sapiens
Database: DisGeNET, all sources
UMLS: C0733682
Class: Disease or Syndrome

Score 0.3 or more (2):
PHEX, CLCN5

Score 0.1 to 0.3 (2):
FGF23, PTCHD1-AS

Score below 0.1, mostly text-mined (50):
- L1CAM (L1 cell adhesion molecule)
- GH1 (growth hormone 1)
- PTH (parathyroid hormone)
- DMP1 (dentin matrix acidic phosphoprotein 1)
- VDR (vitamin D receptor)
- BGLAP (bone gamma-carboxyglutamate protein)
- SPP1 (secreted phosphoprotein 1)
- RAPGEF5 (Rap guanine nucleotide exchange factor 5)
- SOST (sclerostin)
- ACTB (actin beta)
- AR (androgen receptor)
- BPI (bactericidal permeability increasing protein)
- CALCA (calcitonin related polypeptide alpha)
- CALCR (calcitonin receptor)
- COX8A (cytochrome c oxidase subunit 8A)
- CTNNB1 (catenin beta 1)
- CTSK (cathepsin K)
- CYP24A1 (cytochrome P450 family 24 subfamily A member 1)
- DBP (D-box binding PAR bZIP transcription factor)
- ETFA (electron transfer flavoprotein subunit alpha)
- FRZB (frizzled related protein)
- GLRA2 (glycine receptor alpha 2)
- MMP13 (matrix metallopeptidase 13)
- MUC1 (mucin 1, cell surface associated)
- NT5E (5'-nucleotidase ecto)
- ENPP1 (ectonucleotide pyrophosphatase/phosphodiesterase 1)
- PRKCA (protein kinase C alpha)
- PRKCB (protein kinase C beta)
- RELB (RELB proto-oncogene, NF-kB subunit)
- CXCL12 (C-X-C motif chemokine ligand 12)
- SFRP1 (secreted frizzled related protein 1)
- SCG5 (secretogranin V)
- SHBG (sex hormone binding globulin)
- SLC9A3 (solute carrier family 9 member A3)
- SLC17A1 (solute carrier family 17 member 1)
- SLC34A1 (solute carrier family 34 member 1)
- SOX9 (SRY-box transcription factor 9)
- TBX1 (T-box transcription factor 1)
- VEGFA (vascular endothelial growth factor A)
- SELENBP1 (selenium binding protein 1)
- KL (klotho)
- NHERF1 (NHERF family PDZ scaffold protein 1)
- DKK1 (dickkopf Wnt signaling pathway inhibitor 1)
- CCHCR1 (coiled-coil alpha-helical rod protein 1)
- MEPE (matrix extracellular phosphoglycoprotein)
- PRRT2 (proline rich transmembrane protein 2)
- SLC22A12 (solute carrier family 22 member 12)
- SLC34A3 (solute carrier family 34 member 3)
- SKA1 (spindle and kinetochore associated complex subunit 1)
- POTEF (POTE ankyrin domain family member F)
